Disease: chromosomal disease
Species: Rattus norvegicus
Database: Alliance of Genome Resources disease annotations
Description: A genetic disease that has material basis in extra, missing, or re-arranged chromosomes.
Identifier: DOID:0080014
Synonyms: Autosomal Chromosome Disorder; autosomal chromosome disorders; Chromosomal Disorder; chromosomal disorders; Chromosome Abnormality Disorder; Chromosome Abnormality Disorders
Parent terms: is a genetic disease; is a Congenital Abnormalities
Child terms with annotated genes: chromosomal duplication syndrome (61); autosomal dominant intellectual developmental disorder type FRA12A (1); mosaic variegated aneuploidy syndrome (7); Sotos syndrome (3); deafness, dystonia, and cerebral hypomyelination (1); Cornelia de Lange syndrome (10); Prader-Willi syndrome (8); Silver-Russell syndrome (5); branchiootorenal syndrome (8); Angelman syndrome (3); holoprosencephaly (22); Beckwith-Wiedemann syndrome (4); Sex Chromosome Disorders (24); Chromosome Deletion (178)
Further genes annotated only to more specific terms: 318
Evidence codes: IEA electronic annotation

Associated genes (1):
- Shank3 (SH3 and multiple ankyrin repeat domains 3): implicated via orthology, IEA based on SHANK3 (Hsa)
